# gga-miR-6581-5p

Organism: Gallus gallus
Source: miRDB v6.0
Method: targets predicted by MirTarget, scored from 50 to 100; a score above 80 is most likely real

Predicted targets, score 80 to 90 (17):
- CD81 (CD81 molecule)
- REV3L (REV3 like, DNA directed polymerase zeta catalytic subunit)
- MGME1 (mitochondrial genome maintenance exonuclease 1)
- DENND2D (DENN domain containing 2D)
- LOC101750889 (platelet glycoprotein Ib alpha chain-like)
- E2F3 (E2F transcription factor 3)
- KCTD18 (potassium channel tetramerization domain containing 18)
- RAPGEF5 (Rap guanine nucleotide exchange factor 5)
- GFI1B (growth factor independent 1B transcriptional repressor)
- ZDHHC2 (zinc finger DHHC-type containing 2)
- SLC22A16 (solute carrier family 22 member 16)
- AQP3 (aquaporin 3)
- FAM13C (family with sequence similarity 13 member C)
- PIK3CD (phosphatidylinositol-4,5-bisphosphate 3-kinase catalytic subunit delta)
- CRYL1 (crystallin lambda 1)
- ANKRD10 (ankyrin repeat domain 10)
- PRSS35 (protease, serine 35)

Predicted targets, score 90 to 100 (6):
CPZ, ISM1, MTFR1L, TBC1D22B, TMOD2, XKR4

Transcript models since retired from RefSeq, score 80 or more (28):
XM_004940304, XM_004940409, XM_004941941, XM_004945994, XM_004948609, XM_004948610, XM_015275967, XM_015277024, XM_015279819, XM_015280412, XM_015280413, XM_015281938, XM_015283524, XM_015284571, XM_015288024, XM_015288082, XM_015289500, XM_015291966, XM_015291967, XM_015294236, XM_015294237, XM_015294238, XM_015294239, XM_015298736, XM_413805,
XM_415036, XM_415406, XM_419550
